Organism: Mus musculus
Source: Gene Ontology annotations
Aspect: molecular function
Evidence codes: ISO sequence orthology

Genes annotated directly (1):
- Cyp3a13 (cytochrome P450, family 3, subfamily a, polypeptide 13): enables, ISO

GO term: 1,8-cineole 2-exo-monooxygenase activity
Catalysis of the reaction: 1,8-cineole + NADPH + H+ + O2 = 2-exo-hydroxy-1,8-cineole + NADP + H2O.
Identifier: GO:0102320
Parent terms: is a oxidoreductase activity, acting on paired donors, with incorporation or reduction of molecular oxygen, reduced flavin or flavoprotein as one donor, and incorporation of one atom of oxygen
